GTP binding
Homo sapiens, Gene Ontology annotations

Binding to GTP, guanosine triphosphate.

Identifier: GO:0005525
Parent terms: is a guanyl ribonucleotide binding; is a purine ribonucleoside triphosphate binding; is a anion binding
Aspect: molecular function
Evidence codes: IBA biological aspect of ancestor; IDA direct assay; IEA electronic annotation; IMP mutant phenotype; ISS sequence or structural similarity; NAS non-traceable author statement; TAS traceable author statement

Genes annotated directly (121):
- SEPTIN12 (septin 12): enables, IDA PMID:18443421; IEA; ISS
- GBP7 (guanylate binding protein 7): enables, IEA; ISS; IBA
- GCH1 (GTP cyclohydrolase 1): enables, IDA PMID:14717702; IDA PMID:3753653
- RAB32 (RAB32, member RAS oncogene family): enables, NAS PMID:22511774; IEA
- RAB9A (RAB9A, member RAS oncogene family): enables, IDA PMID:15263003; IDA PMID:21808068; IEA
- HBS1L (HBS1 like translational GTPase): enables, TAS PMID:9872408; IEA
- DRG2 (developmentally regulated GTP binding protein 2): enables, TAS PMID:7929244; IEA; IBA
- DIRAS1 (DIRAS family GTPase 1): enables, IDA PMID:12194967; IEA
- LSG1 (large 60S subunit nuclear export GTPase 1): enables, IDA PMID:16209721; IEA
- PIP4K2B (phosphatidylinositol-5-phosphate 4-kinase type 2 beta): enables, IDA PMID:26774281
- HRAS (HRas proto-oncogene, GTPase): enables, IDA PMID:14500341; IDA PMID:17260967; IMP PMID:9230043; IEA
- RAB28 (RAB28, member RAS oncogene family): enables, IDA PMID:19026641; IEA
- RAB7A (RAB7A, member RAS oncogene family): enables, IDA PMID:18272684; IEA
- GTPBP6 (GTP binding protein 6): enables, IDA PMID:33264405; IDA PMID:34135319; TAS PMID:9466997; IEA
- RAB31 (RAB31, member RAS oncogene family): enables, IDA PMID:17189207; IEA
- GNAI1 (G protein subunit alpha i1): enables, IDA PMID:34685729; IEA; ISS
- RAB8A (RAB8A, member RAS oncogene family): enables, IDA PMID:20937701; IEA
- ARFIP2 (ARF interacting protein 2): enables, TAS PMID:8670882
- RAB4A (RAB4A, member RAS oncogene family): enables, IDA PMID:15907487; IDA PMID:16034420; IEA; IBA
- RAN (RAN, member RAS oncogene family): enables, IDA PMID:11336674; IMP PMID:18938132; IDA PMID:1961752; IDA PMID:27541860; 2 more
- GNL1 (G protein nucleolar 1): enables, NAS PMID:8180467; IEA
- SEPTIN4 (septin 4): enables, IMP PMID:17105210; IEA
- RRAGD (Ras related GTP binding D): enables, IMP PMID:22424946; IEA; IBA
- TRIM23 (tripartite motif containing 23): enables, IDA PMID:8700863; IEA; IBA
- LRRK2 (leucine rich repeat kinase 2): enables, IDA PMID:16980962; IDA PMID:17260967; IDA PMID:17442267; TAS PMID:22899650; 1 more
- SCG5 (secretogranin V): enables, TAS PMID:3134253
- GLUD1 (glutamate dehydrogenase 1): enables, IDA PMID:11032875; IEA
- RALB (RAS like proto-oncogene B): enables, IDA PMID:19166349; TAS PMID:2120779; IMP PMID:24056301; IEA
- TGM2 (transglutaminase 2): enables, IDA PMID:7649299
- GTPBP2 (GTP binding protein 2): enables, IDA PMID:30108131; IEA
- TUBA1B (tubulin alpha 1b): enables, IDA PMID:34996871; IEA; IBA
- ARL4A (ARF like GTPase 4A): enables, IDA PMID:10980193; IEA; IBA
- ARL8A (ARF like GTPase 8A): enables, IDA PMID:15331635; IEA
- ARL1 (ARF like GTPase 1): enables, IDA PMID:9624189; IEA; IBA
- GNAQ (G protein subunit alpha q): enables, TAS; IEA
- ANXA6 (annexin A6): enables, IMP PMID:16605264
- SEPTIN7 (septin 7): enables, TAS PMID:8037772; IEA
- RAB13 (RAB13, member RAS oncogene family): enables, IDA PMID:20937701; IEA
- RAB27B (RAB27B, member RAS oncogene family): enables, IDA PMID:9066979; IEA; ISS; IBA
- RHEBL1 (RHEB like 1): enables, IDA PMID:12869548; IEA
- INSR (insulin receptor): enables, IDA PMID:9092559
- EIF2B2 (eukaryotic translation initiation factor 2B subunit beta): enables, IDA PMID:11323413
- TUBB3 (tubulin beta 3 class III): enables, IDA PMID:34996871; IEA; IBA
- RABL6 (RAB, member RAS oncogene family like 6): enables, IDA PMID:17962191; IDA PMID:19433581; IEA; IBA
- RAB11B (RAB11B, member RAS oncogene family): enables, IDA PMID:16545962; IEA; IBA
- RAB2A (RAB2A, member RAS oncogene family): enables, IDA PMID:16034420; IEA; IBA
- RAB14 (RAB14, member RAS oncogene family): enables, IDA PMID:16034420; IEA
- MX1 (MX dynamin like GTPase 1): enables, TAS PMID:2154602; IEA
- RAP2B (RAP2B, member of RAS oncogene family): enables, IDA PMID:16213650; IDA (part of platelet activation) PMID:18582561; TAS PMID:2118648; IEA
- RHOJ (ras homolog family member J): enables, IDA PMID:27660391; IEA; IBA
- RAC1 (Rac family small GTPase 1): enables, IDA PMID:12551911; IDA PMID:15467718; IDA PMID:15601624; IMP PMID:19625648; 4 more
- RAB5A (RAB5A, member RAS oncogene family): enables, IDA PMID:15378032; IEA
- ARF6 (ARF GTPase 6): enables, IDA PMID:10391955; TAS PMID:10913182; IDA PMID:15126638; IDA PMID:32103017; 2 more
- PCK1 (phosphoenolpyruvate carboxykinase 1): enables, IDA PMID:11851336; IEA
- LANCL2 (LanC like glutathione S-transferase 2): enables, NAS PMID:11762191
- RAB38 (RAB38, member RAS oncogene family): enables, NAS PMID:10910072; NAS PMID:22511774; IEA
- SEPTIN6 (septin 6): enables, TAS PMID:11809673; IEA
- RRAGC (Ras related GTP binding C): enables, IDA PMID:11073942; IMP PMID:22424946; IMP PMID:23723238; IEA; 1 more
- RAB21 (RAB21, member RAS oncogene family): enables, IMP PMID:15561770; IDA PMID:16034420; IEA
- ARL8B (ARF like GTPase 8B): enables, IDA PMID:15331635; IMP PMID:16650381; IEA
- GIMAP7 (GTPase, IMAP family member 7): enables, IDA PMID:23454188; IEA
- RANBP17 (RAN binding protein 17): enables, NAS PMID:11024021
- EIF5B (eukaryotic translation initiation factor 5B): enables, IDA PMID:10659855; IEA
- RAP2C (RAP2C, member of RAS oncogene family): enables, IDA PMID:16213650; IEA
- RAB10 (RAB10, member RAS oncogene family): enables, IDA PMID:20937701; IEA
- GLUD2 (glutamate dehydrogenase 2): enables, IDA PMID:11032875; IEA
- GNA15 (G protein subunit alpha 15): enables, TAS
- RHOB (ras homolog family member B): enables, TAS PMID:1400319; IEA; IBA
- ARF4 (ARF GTPase 4): enables, IDA PMID:12446727; IEA; IBA
- RAP2A (RAP2A, member of RAS oncogene family): enables, IMP PMID:10591105; IDA PMID:22797597; IMP PMID:9312017; IEA
- RHOA (ras homolog family member A): enables, IDA PMID:12777804; IDA PMID:15601624; IEA; IBA
- RHOT1 (ras homolog family member T1): enables, IDA PMID:33132189; IEA; IBA
- ADSS1 (adenylosuccinate synthase 1): enables, NAS PMID:15786719; IEA
- RIT1 (Ras like without CAAX 1): enables, IDA PMID:10545207; IEA
- RRAGB (Ras related GTP binding B): enables, IMP PMID:22424946; IMP PMID:23723238; IDA PMID:7499430; IEA; 1 more
- DNM2 (dynamin 2): enables, NAS PMID:7590285; IEA
- RRAGA (Ras related GTP binding A): enables, IDA PMID:14660641; IDA PMID:31601708; IDA PMID:31601764; IDA PMID:7499430; 2 more
- RAB27A (RAB27A, member RAS oncogene family): enables, IDA PMID:9066979; IEA; ISS; IBA
- RAB29 (RAB29, member RAS oncogene family): enables, IDA PMID:24510904; IEA
- EEF1A1 (eukaryotic translation elongation factor 1 alpha 1): enables, TAS PMID:3512269; IEA
- RAB35 (RAB35, member RAS oncogene family): enables, IDA PMID:20937701; IEA; IBA
- GNA11 (G protein subunit alpha 11): enables, TAS; IEA
- THG1L (tRNA-histidine guanylyltransferase 1 like): enables, IDA PMID:21059936
- RASEF (RAS and EF-hand domain containing): enables, IMP PMID:22399288; IEA; IBA
- ARHGEF5 (Rho guanine nucleotide exchange factor 5): enables, TAS PMID:8134109
- RAP1B (RAP1B, member of RAS oncogene family): enables, IDA PMID:18309292; IEA
- GBP2 (guanylate binding protein 2): enables, TAS PMID:1715024; IEA; IBA
- GNAT2 (G protein subunit alpha transducin 2): enables, NAS PMID:1936270; IEA
- RAB26 (RAB26, member RAS oncogene family): enables, IMP PMID:23105096; IEA; ISS; IBA
- RAB22A (RAB22A, member RAS oncogene family): enables, IMP PMID:24466322; IEA
- RIGI (RNA sensor RIG-I): enables, IMP PMID:21233210
- ATL1 (atlastin GTPase 1): enables, IEA; ISS; IBA
- RHOH (ras homolog family member H): enables, IDA PMID:11809807; IEA; IBA
- ARL3 (ARF like GTPase 3): enables, IDA PMID:18588884; IDA PMID:22085962; TAS PMID:8034651; IEA; 1 more
- RAB39A (RAB39A, member RAS oncogene family): enables, NAS PMID:9119394; IEA; IBA
- RND3 (Rho family GTPase 3): enables, TAS PMID:8649376; IEA; IBA
- GTPBP1 (GTP binding protein 1): enables, IDA PMID:30108131; TAS PMID:9070279; IEA
- GNL2 (G protein nucleolar 2): enables, NAS PMID:8822211; IEA
- MMAA (metabolism of cobalamin associated A): enables, IDA PMID:20876572; IDA PMID:28497574; IEA
- GTPBP4 (GTP binding protein 4): enables, IDA PMID:17210637; IEA
- SRP54 (signal recognition particle 54): enables, IDA PMID:8622769; IEA
- RAC2 (Rac family small GTPase 2): enables, IMP PMID:19625648; IEA; IBA
- RNF112 (ring finger protein 112): enables, IEA; ISS; IBA
- RALA (RAS like proto-oncogene A): enables, IDA PMID:24056301; TAS PMID:2550440; IEA
- SEPHS1 (selenophosphate synthetase 1): enables, TAS PMID:7665581
- RAB1B (RAB1B, member RAS oncogene family): enables, IDA PMID:20937701; IEA
- MFHAS1 (multifunctional ROCO family signaling regulator 1): enables, IDA PMID:24286120
- CDC42 (cell division cycle 42): enables, IDA PMID:15601624; IDA PMID:23620790; IDA PMID:8625410; IEA; 1 more
- ARL2 (ARF like GTPase 2): enables, IMP PMID:10831612; IEA; IBA
- ARF3 (ARF GTPase 3): enables, TAS PMID:8947846; IEA; IBA
- RHEB (Ras homolog, mTORC1 binding): enables, IMP PMID:15728574; TAS PMID:8543055; IEA; ISS
- RABL3 (RAB, member of RAS oncogene family like 3): enables, ISS; IEA
- NOA1 (nitric oxide associated 1): enables, IDA PMID:19103604; IEA
- ADSS2 (adenylosuccinate synthase 2): enables, NAS PMID:15786719; NAS PMID:1592113; IEA
- GBP1 (guanylate binding protein 1): enables, IDA PMID:10676968; IDA PMID:10970849; TAS PMID:1715024; IEA; 1 more
- DIRAS2 (DIRAS family GTPase 2): enables, IDA PMID:12194967; IEA
- MX2 (MX dynamin like GTPase 2): enables, IMP PMID:15184662; IEA
- RAB6A (RAB6A, member RAS oncogene family): enables, IDA PMID:16332443; IDA PMID:18243103; IDA PMID:19141279; IEA
- GEM (GTP binding protein overexpressed in skeletal muscle): enables, IDA PMID:17107948; TAS PMID:7912851; IEA; IBA
- AGAP2 (ArfGAP with GTPase domain, ankyrin repeat and PH domain 2): enables, IDA PMID:11136977; IDA PMID:12640130; IEA
- GNA14 (G protein subunit alpha 14): enables, TAS; IEA

Genes annotated directly: enables, IEA; IBA (71):
- TUBB4B (tubulin beta 4B class IVb)
- GTPBP10 (GTP binding protein 10)
- TUBB6 (tubulin beta 6 class V)
- TUBB4A (tubulin beta 4A class IVa)
- RAB39B (RAB39B, member RAS oncogene family)
- RAB2B (RAB2B, member RAS oncogene family)
- RAB33B (RAB33B, member RAS oncogene family)
- TUBA3C (tubulin alpha 3c)
- RAB4B (RAB4B, member RAS oncogene family)
- GBP6 (guanylate binding protein family member 6)
- ARF5 (ARF GTPase 5)
- ARL6 (ARF like GTPase 6)
- RHOC (ras homolog family member C)
- TUBB2B (tubulin beta 2B class IIb)
- ARL4C (ARF like GTPase 4C)
- TUBA3E (tubulin alpha 3e)
- ATL3 (atlastin GTPase 3)
- TUBG1 (tubulin gamma 1)
- TUBB8B (tubulin beta 8B)
- TUBA4A (tubulin alpha 4a)
- LOC107984156 (ADP-ribosylation factor-like protein 17)
- MTG2 (mitochondrial ribosome associated GTPase 2)
- TUBD1 (tubulin delta 1)
- RAB33A (RAB33A, member RAS oncogene family)
- RHOQ (ras homolog family member Q)
- TUBG2 (tubulin gamma 2)
- IFT27 (intraflagellar transport 27)
- REM1 (RRAD and GEM like GTPase 1)
- TUBA8 (tubulin alpha 8)
- ARL5B (ARF like GTPase 5B)
- REM2 (RRAD and GEM like GTPase 2)
- TUBB1 (tubulin beta 1 class VI)
- TUBB2A (tubulin beta 2A class IIa)
- RHOV (ras homolog family member V)
- RHOT2 (ras homolog family member T2)
- RAB44 (RAB44, member RAS oncogene family)
- RND2 (Rho family GTPase 2)
- RAB25 (RAB25, member RAS oncogene family)
- ARL5C (ARF like GTPase 5C)
- RAB37 (RAB37, member RAS oncogene family)
- ATL2 (atlastin GTPase 2)
- TUBAL3 (tubulin alpha like 3)
- RAB30 (RAB30, member RAS oncogene family)
- ARL5A (ARF like GTPase 5A)
- ARF1 (ARF GTPase 1)
- TUBA3D (tubulin alpha 3d)
- GBP5 (guanylate binding protein 5)
- RAB34 (RAB34, member RAS oncogene family)
- ARL4D (ARF like GTPase 4D)
- RHOU (ras homolog family member U)
- TUBA1C (tubulin alpha 1c)
- TUBE1 (tubulin epsilon 1)
- TUBB8 (tubulin beta 8 class VIII)
- TUBA1A (tubulin alpha 1a)
- GBP4 (guanylate binding protein 4)
- ARL17A (ARF like GTPase 17A)
- RHOBTB1 (Rho related BTB domain containing 1)
- DRG1 (developmentally regulated GTP binding protein 1)
- RAB11A (RAB11A, member RAS oncogene family)
- ARL14 (ARF like GTPase 14)
- RHOF (ras homolog family member F, filopodia associated)
- ARL11 (ARF like GTPase 11)
- RHOG (ras homolog family member G)
- RND1 (Rho family GTPase 1)
- RAC3 (Rac family small GTPase 3)
- RHOBTB2 (Rho related BTB domain containing 2)
- GBP3 (guanylate binding protein 3)
- RRAD (RRAD, Ras related glycolysis inhibitor and calcium channel regulator)
- TUBB (tubulin beta class I)
- CRACR2A (calcium release activated channel regulator 2A)
- RAB36 (RAB36, member RAS oncogene family)

Genes annotated directly: enables, IEA (135):
ARL9, RAB23, RAP1A, RAB19, GFM2, SAR1A, GVINP1, MFN2, DNAJC27, RASL12, RAB41, EFL1, SRPRA, SAR1B, SEPTIN8, SEPTIN2, SEPTIN5, EHD1, GNAI2, RAB3B, FKBP4, RAB5B, SRL, DIRAS3, RAB42,
GIMAP1, ARL13B, SEPTIN14, GIMAP6, ARL17B, AGAP1, RAB40A, RAP1BL, NRAS, GUF1, ARFRP1, RRAS, RERG, ARL10, SEPTIN11, RAB40AL, GNAS, GIMAP4, RAB40C, MTG1, GIMAP2, RAB3A, GIMAP8, SUCLG2, EEF2,
DNM3, EEF1A1P5, AGAP3, OPA1, IRGM, ARL15, GTPBP3, MTIF2, RAB1A, RAB6B, MFN1, SEPTIN1, RASL10B, GFM1, RAB43, RASD1, PCK2, GNAZ, GMPPB, ERAL1, DNM1P34, RAB24, DNM1L, SEPTIN9, DNM1,
RERGL, RABL2A, ARL13A, GNAI3, EFTUD2, RAB6C, EHD3, RAB1C, RAB40B, RAB20, RAB8B, RAB7B, MRAS, EEF1A2, RHOD, SEPTIN3, EHD2, NKIRAS1, RRAS2, GSPT1, GNL3L, OLA1, EEFSEC, RAB12, RAB18,
RASL11B, GSPT2, ERAS, EIF2S3, EHD4, UCP1, RASL11A, RAB15, BMS1, RASL10A, ARHGAP35, GTPBP8, TUBA4B, RAB17, ARL16, NKIRAS2, RABL2B, GNAT3, RAB3C, RAB3D, RAB9B, SEPTIN10, GNAO1, EIF2S3B, URGCP,
IRGC, KRAS, GNAL, RASD2, RAB5C, RAB6D, GIMD1, GIMAP5, HSP90AA1, SRPRB

Genes annotated directly: enables, IEA; ISS (5):
- RIT2 (Ras like without CAAX 2)
- GNL3 (G protein nucleolar 3)
- GNAT1 (G protein subunit alpha transducin 1)
- TUFM (Tu translation elongation factor, mitochondrial)
- CPLANE2 (ciliogenesis and planar polarity effector complex subunit 2)

Shown not to apply (2):
- DYNC1LI1 (dynein cytoplasmic 1 light intermediate chain 1): enables, IDA PMID:25272277
- IRGQ (immunity related GTPase Q): enables, IDA PMID:39481378

Complexes and other annotated entities (3):
- Eukaryotic translation initiation factor 2 complex: enables, NAS PMID:18639529
- Mitochondrial succinyl-CoA synthetase complex, GTP-specific variant: enables, NAS PMID:32627745
- 28S mitochondrial small ribosomal subunit: enables, NAS PMID:26789594
